Organism: Homo sapiens
Source: Enrichr library Rummagene transcription factors
Set type: gene sets mined from supplementary tables of open-access papers
Resource: https://rummagene.com/

Genes (304):
COCH, HOMER2, CDKN1A, SLC26A8, GBP2, RAB20, PARVB, ZSCAN18, HTR3A, BCL7A, TSC22D1, AKR1B1, GRHL1, LYRM1, MAPRE1, TUBA1C, PC, EIF4E3, CD72, MXRA8, TRAFD1, DCAF4, CASP5, ILK, PPARGC1B,
LCP2, ITGB5, PMEPA1, LYPD5, ZSCAN2, CBX7, VSIG10, SDC3, CALCOCO2, TPM4, CDC14C, LPAR1, IL15, PIM1, LMNB1, SNX20, PLEK, LACTB, SOCS1, PSME2, SPG7, TMEM51, STAT1, CMTM5, ACER3,
CROCC, PPM1J, IMPDH2, ESPNL, PSMB9, VCL, DNALI1, TNFSF4, TNFSF10, CREG1, CASZ1, COL11A2, DFFA, FCRLA, CTDSPL, PARM1, FBXO6, TCN2, GPX1, AFF1, CCDC146, MTHFD2, LRP12, POLR3B, FUT4,
NLRC5, SNX22, GIGYF1, CXCR5, SESTD1, SH3RF1, SUPV3L1, CIRBP, RASD1, MGLL, DTX3L, NAB2, ASPHD2, ZNF324B, TGM2, ASAP2, ABLIM3, APOL6, SAMD14, ENDOD1, TTC7B, COBL, LIPM, CTTNBP2, CRY2,
VAMP2, CASP1, NCKAP1, WFS1, LYSMD2, CAMK2N1, ESAM, ID3, GYPC, XRN1, IFITM1, RHAG, RRS1, DCAF6, CASP7, MMP1, CARM1, APOL2, PF4, CD274, PDE3A, DDX51, MC1R, NPC2, MICAL3,
IRF1, TBX6, DAPP1, CYBB, RAMP3, GBP1, ARHGEF19, NUB1, XCR1, IL24, MTHFSD, TAP1, BSN, IFIT3, N4BP3, IL15RA, CD19, ZNF3, RCN1, DUSP3, ARG2, ITGA2B, PIK3C2B, GRB7, CTSA,
GADD45B, TRIM21, PF4V1, TMEM158, SMTNL1, DDX55, SYTL4, ANKZF1, GBP5, SERPING1, SURF6, CD79A, MR1, PLXNB3, NUCB1, FGFBP3, IFITM3, ZNF395, ZNF324, GBP3, CAPN11, RTP4, ADAM28, PARP14, DRAM1,
SPARC, VAMP5, TSPAN9, TAP2, SFTPD, FAM20A, DCAF4L2, APOL1, CASP4, BLK, ATF3, EPSTI1, GPD2, SENP3, DYNC1I1, PRKAR2B, NXPH4, SYNPO, CA11, SUCNR1, CRAT, SERPINE1, PLA2G2D, SECTM1, PROC,
COL7A1, XPNPEP1, CCRL2, FGL2, CD79B, HIP1R, IL27, MS4A1, AOC3, PRPS2, PLEKHG5, PRDM1, SCD, PSMB8, IFI35, PRRG4, TNFAIP6, RAB4A, VRK2, JAK2, UBTF, STAT2, GUK1, PEAR1, DNASE1L3,
TAMALIN, PLEKHG1, BHLHE41, GDF7, SLC1A3, TIFA, CCR6, GEMIN6, RBM4B, LPCAT2, SLC17A9, CD9, SDC2, SLC20A1, LDLR, ARMC3, ARSB, CD22, POLB, LRRC14, ATP6V0C, DHRS9, FLVCR2, SRC, GADD45G,
FANCE, OSBPL10, LAP3, MYO1D, DRC8, GRIN3A, PRDX6, CALD1, MITF, ILDR1, CXXC5, P2RX7, OXTR, SIN3B, AGPAT3, WDFY1, CDC14B, KLHDC7B, KCNJ2, MMP11, MED12L, DCAF4L1, PTGS1, DOCK4, CLU,
AIM2, ANO6, FBXO10, LAMA5, TREML1, ICAM1, RIPK2, RSU1, BATF2, CXCL10, GPATCH4, RDH11, PRR11, TUBB1, VIL1, BAIAP2, P2RY12, MYL9, IDO1, COQ10A, C1QTNF6, NLE1, SUSD1, PGRMC1, CREB3L4,
PDCD1LG2, GARIN5A, CEP250, FAM167A

Set: PMC7902901-Table 12.xlsx-STAT1-Unnamed 7 STAT1
Study: PMC7902901
